# methylosome

Organism: Canis lupus familiaris
Source: Gene Ontology annotations
Aspect: cellular component
Evidence codes: IBA biological aspect of ancestor; IEA electronic annotation; ISS sequence or structural similarity

A large (20 S) protein complex that possesses protein arginine methyltransferase activity and modifies specific arginines to dimethylarginines in the arginine- and glycine-rich domains of several spliceosomal Sm proteins, thereby targeting these proteins to the survival of motor neurons (SMN) complex for assembly into small nuclear ribonucleoprotein (snRNP) core particles. Proteins found in the methylosome include the methyltransferase JBP1 (PRMT5), pICln (CLNS1A), MEP50 (WDR77), and unmethylated forms of SM proteins that have RG domains.

Genes annotated directly (2):
- CLNS1A (chloride nucleotide-sensitive channel 1A): part of, IEA; ISS
- WDR77 (WD repeat domain 77): part of, IBA; IEA

Genes annotated directly: part of, IEA (8):
A0A8I3PBG7, A0A8I3S9X7, COPRS, ERH, PRMT1, PRMT5, RIOK1, SNRPB

Identifier: GO:0034709
Synonyms: 20S methylosome; 20S methyltransferase complex
Parent terms: is a methyltransferase complex; part of cytoplasm
